# PD230410

Organism: Homo sapiens
Source: Probes & Drugs

Targets (6):
- ALOX15 (arachidonate 15-lipoxygenase): biochemical pActivity 4.6
- AMPC: biochemical pActivity 6.2
- DNAB: biochemical pActivity 4.88
- GAA (alpha glucosidase): biochemical pActivity 4.6
- MAPT (microtubule associated protein tau): biochemical pActivity 4.45
- RAD51 (RAD51 recombinase): biochemical pActivity 5.89
